Megascolia flavifrons: curated Gene Ontology annotations
Source: UniProt-GOA
Evidence codes: IDA direct assay; ISS sequence or structural similarity; TAS traceable author statement

extracellular region (cellular component, GO:0005576)
- P12797 (Megascoliakinin): located in, IDA PMID:3617088

negative regulation of blood pressure (biological process, GO:0045776)
- P12797: involved in, ISS

positive regulation of smooth muscle contraction (biological process, GO:0045987)
- P12797: involved in, TAS PMID:3617088
